Relations of Homo sapiens RYK in curated interaction databases, through Pathway Commons

RYK interacts with ABI1 (BioGRID) [PMID 21875946]; ACBD3 (IntAct/BioGRID) [PMID 35384245]; ACTA2 (BioGRID) [PMID 33961781]; ADGRA2 (BioGRID) [PMID 21875946, 33961781]; ADGRA3 (IntAct/BioGRID) [PMID 21875946, 33961781, 35384245]; AGK (BioGRID) [PMID 21875946]; AIFM1 (BioGRID) [PMID 21875946]; ALCAM (BioGRID) [PMID 33961781]; ANK3 (BioGRID) [PMID 33961781]; APLP2 (BioGRID) [PMID 21875946]; ARPC2 (IntAct/BioGRID) [PMID 35384245]; BCAM (BioGRID) [PMID 33961781]; C3orf52 (BioGRID) [PMID 33961781]; CALM1 (BioGRID) [PMID 35384245]; CALM2 (IntAct/BioGRID) [PMID 35384245]; CALM3 (BioGRID) [PMID 35384245]; CALML5 (IntAct/BioGRID) [PMID 35384245]; CCDC25 (IntAct/BioGRID) [PMID 35384245]; CD276 (BioGRID) [PMID 21875946, 33961781]; CDC37 (IntAct/BioGRID) [PMID 21875946, 33961781, 35384245]; CDH2 (BioGRID) [PMID 21875946]; CDH5 (IntAct/BioGRID) [PMID 28514442]; CDHR1 (BioGRID) [PMID 21875946, 33961781]; CDK1 (BioGRID) [PMID 21875946]; CDON (BioGRID) [PMID 33961781].
RYK interacts with CEACAM21 (IntAct/BioGRID) [PMID 26186194, 28514442, 33961781]; CELSR1 (BioGRID) [PMID 21875946, 33961781]; CELSR2 (BioGRID) [PMID 21875946, 33961781]; CELSR3 (BioGRID) [PMID 21875946, 33961781]; CFTR (IntAct/BioGRID) [PMID 17110338]; CHTOP (IntAct/BioGRID) [PMID 35384245]; CLU (IntAct/BioGRID) [PMID 35384245]; CNNM1 (BioGRID) [PMID 33961781]; CNNM2 (BioGRID) [PMID 21875946]; CNNM3 (BioGRID) [PMID 21875946]; CNTN1 (BioGRID) [PMID 33961781]; CPD (IntAct/BioGRID) [PMID 33961781, 35384245]; CSNK1E (BioGRID) [PMID 33961781]; CSPG4 (BioGRID) [PMID 33961781]; CTNNA1 (BioGRID) [PMID 21875946]; CTNNA2 (BioGRID) [PMID 33961781]; CTNNB1 (BioGRID) [PMID 21875946]; CYFIP1 (BioGRID) [PMID 21875946]; DAG1 (BioGRID) [PMID 33961781]; DCBLD1 (BioGRID) [PMID 33961781]; DCHS1 (BioGRID) [PMID 21875946, 33961781]; DSC2 (IntAct/BioGRID) [PMID 21875946, 35384245]; DSC3 (IntAct/BioGRID) [PMID 21875946, 35384245]; DSG2 (IntAct/BioGRID) [PMID 21875946, 35384245]; DSG4 (BioGRID) [PMID 33961781].
RYK interacts with DST (IntAct/BioGRID) [PMID 35384245]; DUSP14 (BioGRID) [PMID 33961781]; DVL1P1 (IntAct/BioGRID) [PMID 35384245]; DYNC1H1 (BioGRID) [PMID 21875946]; EFNB1 (BioGRID) [PMID 33961781]; EFNB3 (BioGRID) [PMID 33961781]; ELAVL1 (BioGRID) [PMID 19322201]; EPHA2 (IntAct/BioGRID) [PMID 33961781, 35384245]; EPHA4 (BioGRID) [PMID 21875946, 33961781]; EPHA7 (IntAct/BioGRID) [PMID 33961781, 35384245]; EPHB2 (BioGRID/HPRD) [PMID 11956217]; EPHB3 (BioGRID/HPRD) [PMID 11956217]; EPHB4 (BioGRID) [PMID 33961781]; F5 (BioGRID) [PMID 33961781]; FAM171A1 (IntAct/BioGRID) [PMID 35384245]; FAM171A2 (IntAct/BioGRID) [PMID 35384245]; FAT3 (BioGRID) [PMID 21875946, 33961781]; FAT4 (BioGRID) [PMID 21875946, 33961781]; FGFR2 (BioGRID) [PMID 33961781]; FGFR4 (BioGRID) [PMID 33961781]; FREM2 (BioGRID) [PMID 21875946, 33961781]; FRS2 (IntAct/BioGRID) [PMID 35384245]; FZD8 (BIND/HPRD) [PMID 15454084]; GNB2 (BioGRID) [PMID 33961781]; GOPC (IntAct/BioGRID) [PMID 35384245].
RYK interacts with HBD (BioGRID) [PMID 33961781]; HGS (IntAct/BioGRID) [PMID 35384245]; HLA-A (IntAct/BioGRID) [PMID 35384245]; HMGA2 (IntAct/BioGRID) [PMID 35384245]; HSPA13 (BioGRID) [PMID 33961781]; HSPA1A (BioGRID) [PMID 35384245]; HSPA1B (BioGRID) [PMID 35384245]; HSPA7 (BioGRID) [PMID 35384245]; IFNGR1 (BioGRID) [PMID 33961781]; IGDCC4 (BioGRID) [PMID 33961781]; INSR (IntAct/BioGRID) [PMID 35384245]; ITFG1 (BioGRID) [PMID 33961781]; ITIH2 (BioGRID) [PMID 33961781]; ITM2B (BioGRID) [PMID 21875946]; ITM2C (BioGRID) [PMID 21875946]; JUP (IntAct/BioGRID) [PMID 35384245]; KIAA0319L (BioGRID) [PMID 33961781]; KIDINS220 (IntAct/BioGRID) [PMID 33961781, 35384245]; KIRREL1 (BioGRID) [PMID 33961781]; KYAT3 (BioGRID) [PMID 33961781]; LRRC15 (BioGRID) [PMID 33961781]; LRRC4B (BioGRID) [PMID 33961781]; MAPK1 (BioGRID) [PMID 21875946]; MAPK3 (BioGRID) [PMID 21875946]; MET (BioGRID) [PMID 33961781].
RYK interacts with MFAP3 (BioGRID) [PMID 33961781]; MIB1 (IntAct/BioGRID) [PMID 21875946, 33961781, 35384245]; MICA (IntAct/BioGRID) [PMID 26186194, 28514442, 33961781]; MICB (BioGRID) [PMID 33961781]; MILR1 (IntAct/BioGRID) [PMID 28514442, 33961781]; MOV10 (BioGRID) [PMID 22658674]; MRTO4 (IntAct/BioGRID) [PMID 35384245]; MYC (BioGRID) [PMID 36424410]; NCAM1 (BioGRID) [PMID 33961781]; NCKAP1 (BioGRID) [PMID 21875946]; NCR3LG1 (IntAct/BioGRID) [PMID 21875946, 28514442, 33961781, 35384245]; NECTIN2 (BioGRID) [PMID 33961781]; NEO1 (BioGRID) [PMID 33961781]; NLGN2 (BioGRID) [PMID 33961781]; NOMO3 (BioGRID) [PMID 21875946]; NPEPPS (BioGRID) [PMID 21875946]; NPM1 (BioGRID) [PMID 21875946]; NRP1 (BioGRID) [PMID 33961781]; NRP2 (BioGRID) [PMID 21875946, 33961781]; NUDT19 (IntAct/BioGRID) [PMID 35384245]; NUP93 (BioGRID) [PMID 21875946]; NXF1 (BioGRID) [PMID 22658674]; OSGEP (BioGRID) [PMID 21875946]; PACSIN2 (IntAct/BioGRID) [PMID 35384245]; PARP1 (BioGRID) [PMID 21875946].
RYK interacts with PCDH1 (BioGRID) [PMID 33961781]; PCDH10 (BioGRID) [PMID 33961781]; PCDH17 (BioGRID) [PMID 33961781]; PCDH18 (BioGRID) [PMID 33961781]; PCDH19 (BioGRID) [PMID 33961781]; PCDH20 (BioGRID) [PMID 21875946]; PCDH7 (IntAct/BioGRID) [PMID 21875946, 33961781, 35384245]; PCDH9 (BioGRID) [PMID 21875946, 33961781]; PCDHB2 (BioGRID) [PMID 33961781]; PCDHGA11 (BioGRID) [PMID 21875946, 33961781]; PCDHGA12 (BioGRID) [PMID 33961781]; PCDHGA5 (BioGRID) [PMID 33961781]; PCDHGA6 (BioGRID) [PMID 33961781]; PCDHGA7 (BioGRID) [PMID 33961781]; PCDHGB5 (IntAct/BioGRID) [PMID 33961781, 35384245]; PCDHGC3 (BioGRID) [PMID 33961781]; PCDHGC4 (BioGRID) [PMID 33961781]; PCNA (BioGRID) [PMID 21875946]; PDIA4 (IntAct/BioGRID) [PMID 35384245]; PGAM4 (BioGRID) [PMID 33961781]; PKP4 (BioGRID) [PMID 33961781]; PLD1 (BioGRID) [PMID 33961781]; PLXNA2 (BioGRID) [PMID 33961781]; PODXL2 (BioGRID) [PMID 33961781]; PPM1B (IntAct/BioGRID) [PMID 28065597].
RYK interacts with PPP3CA (IntAct/BioGRID) [PMID 28065597]; PRKDC (BioGRID) [PMID 21875946]; PRTG (BioGRID) [PMID 33961781]; PTH2R (BioGRID) [PMID 33961781]; PTK7 (IntAct/BioGRID) [PMID 21875946, 35384245]; PTPN11 (IntAct/BioGRID) [PMID 35384245]; PTPRA (BioGRID) [PMID 33961781]; PTPRD (BioGRID) [PMID 33961781]; PTPRF (BioGRID) [PMID 21875946, 33961781]; PTPRK (BioGRID) [PMID 33961781]; PTPRR (IntAct/BioGRID) [PMID 28065597]; PTPRS (BioGRID) [PMID 21875946, 33961781]; PVR (IntAct/BioGRID) [PMID 28514442, 33961781]; PWP1 (IntAct/BioGRID) [PMID 35384245]; RAET1E (IntAct/BioGRID) [PMID 28514442, 33961781]; RARA (BioGRID) [PMID 21875946]; RHOT2 (BioGRID) [PMID 21875946]; ROR1 (BioGRID) [PMID 33961781]; S100A8 (IntAct/BioGRID) [PMID 35384245]; S100A9 (IntAct/BioGRID) [PMID 35384245]; SDK1 (BioGRID) [PMID 33961781]; SDK2 (BioGRID) [PMID 33961781]; SEC23A (IntAct/BioGRID) [PMID 35384245]; SEC24B (IntAct/BioGRID) [PMID 35384245]; SECTM1 (BioGRID) [PMID 33961781].
RYK interacts with SELENBP1 (BioGRID) [PMID 33961781]; SEPTIN8 (IntAct/BioGRID) [PMID 35384245]; SGCE (BioGRID) [PMID 33961781]; SHMT2 (BioGRID) [PMID 22658674]; SIGLECL1 (IntAct/BioGRID) [PMID 28514442, 33961781]; SLC19A1 (IntAct/BioGRID) [PMID 35384245]; SLC39A5 (IntAct/BioGRID) [PMID 28514442, 33961781]; SLC7A6 (BioGRID) [PMID 33961781]; SPRR2E (IntAct/BioGRID) [PMID 35384245]; ST13 (BioGRID) [PMID 21875946]; STAM2 (IntAct/BioGRID) [PMID 35384245]; TFAM (IntAct/BioGRID) [PMID 35384245]; TFRC (BioGRID) [PMID 21875946]; TIMM50 (BioGRID) [PMID 21875946]; TMED10 (BioGRID) [PMID 21875946]; TMEM30A (BioGRID) [PMID 33961781]; TMEM59 (BioGRID) [PMID 21875946]; TNFRSF10B (BioGRID) [PMID 33961781]; TNFSF8 (IntAct/BioGRID) [PMID 28514442, 33961781]; TNFSF9 (BioGRID) [PMID 33961781]; TP53 (BioGRID) [PMID 21875946]; TRAP1 (BioGRID) [PMID 21875946]; TRPM7 (BioGRID) [PMID 33961781]; TXNDC5 (IntAct/BioGRID) [PMID 35384245]; UBC (BioGRID) [PMID 21875946].
RYK interacts with ULBP3 (BioGRID) [PMID 33961781]; USP8 (IntAct/BioGRID) [PMID 35384245]; VANGL1 (IntAct/BioGRID) [PMID 35384245]; VIM (BioGRID) [PMID 21875946]; VPS26A (BioGRID) [PMID 21875946]; VPS35 (BioGRID) [PMID 21875946]; WASF1 (BioGRID) [PMID 21875946]; WASF2 (BioGRID) [PMID 21875946]; WASF3 (BioGRID) [PMID 21875946]; WNT1 (BIND/HPRD) [PMID 15454084]; WNT3A (BIND/HPRD) [PMID 15454084]; XPR1 (IntAct/BioGRID) [PMID 33961781, 35384245]; XRCC5 (IntAct/BioGRID) [PMID 35384245]; XRCC6 (IntAct/BioGRID) [PMID 35384245].